# protein localization to cell periphery

Organism: Rattus norvegicus
Source: Gene Ontology annotations
Aspect: biological process
Evidence codes: IEA electronic annotation; IMP mutant phenotype; ISO sequence orthology

A process in which a protein is transported to, or maintained in, the cell periphery.

Genes annotated directly (4):
- Ppp1r9b (protein phosphatase 1, regulatory subunit 9B): involved in, IMP PMID:18216290
- Kif1b (kinesin family member 1B): involved in, IMP PMID:15086790
- Tspan18 (tetraspanin 18): acts upstream of or within, ISO
- Gga1 (golgi associated, gamma adaptin ear containing, ARF binding protein 1): involved in, IEA

Further genes annotated to more specific terms (275):
Rilpl2, Lgi1, Ezr, Lrp6, Cacng3, Prkg2, Macf1, Grin2c, Ank1, Cacnb3, Trarg1, Mrap, Ramp2, Snap23, Gak, Snx27, Clip1, Pgap2, Gnai1, Errfi1, Gga2, Pacs1, Plekhf1, Ypel4, Cd81,
Lama5, Atp1b3, Arl6ip5, Fyb2, Pacs2, Zdhhc8, Git1, Flna, Tspan5, Trip11, Rock2, Cask, Stx3, Arl13a, Gga3, Ap3b1, Cdh1, Ttc7a, Rap1a, Bbip1, Gpsm2, Wdr19, Jup, Grin1, Zdhhc5,
Atp2c2, Fgf13, Myo1f, Cln3, Grin2a, Bsg, Pals1, Cav3, Vamp2, Kcnb1, Fcho2, Itgb1bp1, Ehd2, Rab13, Gas6, Ttc7b, Rabep1, Zfyve27, Mesd, Exoc7, Scrib, Snap47, Nherf1, Dennd4c, Cacnb2,
Golga4, Dtnbp1, Zdhhc23, Ilk, Stxbp1, Gpr158, Scp2, Large1, Golga7, Pacsin1, Slmap, Bloc1s6, Vps35, Sacm1l, Mapk10, Myo5a, Tesc, Nubp1, Mylk, Actn2, Ramp3, Erbb2, Arl3, Nrxn3, Exoc4,
Fcer1g, Vamp5, Kcnip4, Stx11, C1ql3, Wdr72, Ehd3, Sptbn4, Nsf, Smurf1, Ttc8, Stx4, Neto2, Ager, Tmem88, Rhbdf2, Nptx2, Vamp7, Slc1a1, Krt18, Vwc2, Scn3b, Ift80, Tmed2, Adam22,
Nkd2, Frmd8, Sco1, Ikbkb, Ehd1, Grip1, Tpbg, Prkcz, Umod, Adcy6, Rab8a, Dlg2, Efr3a, Duoxa1, Sesn2, Ift20, Epb41l3, Rock1, Tspan15, Cacng7, Erbin, Myo5b, Atp1b1, Rab11fip3, Clstn1,
Flot1, Nsg1, Tescl, Efr3b, Hsp90b1, Scarb2, Arl13b, Kif13a, Washc1, Golph3, Prph2, Bbs1, Akt2, Nherf2, Tspan14, Nme4, Gphn, Nptx1, Bbs2, Rac1, Ank2, Zdhhc7, Prepl, Tnfrsf1a, Ank3,
Crb3, Vamp3, Mex3b, Lhfpl4, Ehd4, Cnih3, Pkp2, Rapsn, Emp2, Tspan33, Zdhhc25, Rab29, Rab26, Anxa2, Dlg3, Tsc2, Camk2a, Prkci, Inpp5k, Rab34, Atp6ap1, Flot2, Negr1, Prkaa1, Tnf,
P2ry1, Epha2, Sys1, Mrap2, Wnk3, Gpr179, Abca12, Skap1, Golph3l, Cacng2, Zdhhc2, Sytl2, Ptch1, Vamp4, Dpp6, Rab31, Dlg4, Rdx, Hycc1, Zdhhc4, S100a10, Myadm, Kat2a, Arl6, Grip2,
Rab7a, Erbb4, Olfm2, Tub, Dpp10, Pkp3, Phaf1, Fyb1, Sorl1, Zdhhc3, Zdhhc22, Dchs1, Ap4m1, Neto1, Exoc5, L1cam, Nfasc, Pigw, Tmem150a, Blzf1, Wdr24, Optn, Dlg1, Duoxa2, Rilpl1,
Pip5k1a, Slc4a1, C1ql2, F11r, Lrrc7, Kcnip3, Pdzk1, Nptxr, Lrrc1, Amn, Map7, Kcnb2, Arfrp1, Arf6, Cav1, Sptbn1, Rab10, Wdr59, Bag4, Palm, C2cd5, Rab11a, Ppil2, Ccdc88a, Ramp1

Identifier: GO:1990778
Parent terms: is a intracellular protein localization
Child terms with annotated genes: protein localization to plasma membrane raft (8); protein localization to plasma membrane (213); protein localization to cell cortex (4); neurotransmitter receptor transport to plasma membrane (26); protein localization to basolateral plasma membrane (3); protein localization to ciliary membrane (16); protein localization to postsynaptic membrane (53); protein localization to cleavage furrow (3)
